Regulator (lncRNA or gene): LINC00342 (long independently transcribed non-coding RNA 342)
Species: Homo sapiens
Database: LncTarD

Positively regulated targets (2):
- HDGF (heparin binding growth factor): Infantile hemangioma, ceRNA(miR-3619-5p), cell proliferation(+);apoptosis process(-); PMID 31469292
- MDM2 (MDM2 proto-oncogene): Colon adenocarcinoma, ceRNA(miR-545-5p), cell proliferation(+);apoptosis process(-);cell migration(+);cell invasion(+); PMID 32213297

Negatively regulated targets (4):
- miR-203a-3p: Non-small cell lung cancer, sponge, cell proliferation(+);colony formation(+);cell migration(+);cell invasion(+); PMID 31539128
- TP53 (tumor protein p53): Non-small cell lung cancer, cell proliferation(+); PMID 30320899
- miR-545-5p: Colon adenocarcinoma, cell proliferation(+);apoptosis process(+);cell migration(+);cell invasion(+); PMID 32213297
- PTEN (phosphatase and tensin homolog): Non-small cell lung cancer, cell proliferation(+); PMID 30320899
